Organism: Gallus gallus
Source: Gene Ontology annotations
Aspect: biological process
Evidence codes: IEA electronic annotation

Genes annotated directly (2):
- AGTR2 (angiotensin II receptor type 2): involved in, IEA
- RET (ret proto-oncogene): involved in, IEA

GO term: positive regulation of metanephric glomerulus development
Any process that increases the rate, frequency or extent of metanephric glomerulus development, the progression of the metanephric glomerulus over time from its initial formation until its mature state. The metanephric glomerulus is a capillary tuft surrounded by Bowman's capsule in nephrons of the vertebrate kidney, or metanephros.
Identifier: GO:0072300
Parent terms: is a positive regulation of metanephros development; is a regulation of metanephric glomerulus development; is a positive regulation of glomerulus development
Regulates: positively regulates metanephric glomerulus development
